Disease: oral cavity carcinoma in situ
Species: Saccharomyces cerevisiae S288C
Database: Alliance of Genome Resources disease annotations
Description: An in situ carcinoma of the oral cavity that is located in the epithelium. It is the most common cause of leukoplakia and associated with the development of squamous cell carcinoma.
Identifier: DOID:0050610
Parent terms: is a head and neck carcinoma; is a mouth disease; is a oral cavity cancer; is a in situ carcinoma
Evidence codes: IEA electronic annotation

Associated genes (1):
- NUF2 (kinetochore-associated Ndc80 complex subunit NUF2): marker via orthology, IEA based on NUF2 (Hsa)
